GO term: organic acid:sodium symporter activity
Species: Rattus norvegicus
Database: Gene Ontology annotations
Description: Enables the transfer of a solute or solutes from one side of a membrane to the other according to the reaction: organic acid(out) + Na+(out) = organic acid(in) + Na+(in).
Identifier: GO:0005343
Parent terms: is a solute:sodium symporter activity
Child terms with annotated genes: proline:sodium symporter activity (7); gamma-aminobutyric acid:sodium:chloride symporter activity (6); taurine:sodium symporter activity (3); bile acid:sodium symporter activity (6); L-ascorbate:sodium symporter activity (2); glycine:sodium symporter activity (6); alanine:sodium symporter activity (6); branched-chain amino acid:sodium symporter activity (2); sodium:dicarboxylate symporter activity (8); monocarboxylate:sodium symporter activity (3)
Aspect: molecular function
Evidence codes: IBA biological aspect of ancestor; IDA direct assay; IEA electronic annotation; ISO sequence orthology

Genes annotated directly (4):
- Slc13a3 (solute carrier family 13 member 3): enables, IDA PMID:10992006; IDA PMID:12177002; IDA PMID:15836629; IDA PMID:16524379
- Slc13a5 (solute carrier family 13 member 5): enables, IDA PMID:12177002; IDA PMID:16524379; ISO
- Slc5a5 (solute carrier family 5 member 5): enables, IBA
- Slc5a8 (solute carrier family 5 member 8): enables, IEA; ISO

Further genes annotated to more specific terms (33):
Slc10a1 Slc10a2 Slc10a3 Slc10a4 Slc10a5 Slc10a6 Slc13a2 Slc1a1 Slc1a2 Slc1a3 Slc1a6 Slc1a7 Slc23a1 Slc23a2 Slc38a1 Slc38a2 Slc38a4 Slc38a7 Slc5a6 Slc6a1 Slc6a11 Slc6a12 Slc6a13 Slc6a14 Slc6a15
Slc6a19 Slc6a20a Slc6a20b Slc6a5 Slc6a6 Slc6a7 Slc6a8 Slc6a9
